Organism: Xenopus tropicalis
Source: Gene Ontology annotations
Aspect: biological process
Evidence codes: IBA biological aspect of ancestor

Genes annotated directly (3):
- taok1 (TAO kinase 1): involved in, IBA
- taok2 (TAO kinase 2): involved in, IBA
- taok3 (TAO kinase 3): involved in, IBA

GO term: positive regulation of stress-activated MAPK cascade
Any process that activates or increases the frequency, rate or extent of signal transduction mediated by the stress-activated MAPK cascade.
Identifier: GO:0032874
Synonyms: positive regulation of p38 MAPK signaling; positive regulation of p38 MAPK signalling; positive regulation of stress-activated MAPK signaling pathway; positive regulation of stress-activated MAPK signalling pathway; positive regulation of stress-activated MAPKKK cascade; positive regulation of stress-activated MAPKKK signaling pathway
Parent terms: is a regulation of stress-activated MAPK cascade; is a positive regulation of MAPK cascade; is a positive regulation of stress-activated protein kinase signaling cascade
Regulates: positively regulates stress-activated MAPK cascade
